Phenotype: Abnormal total CD8+ T cell number
Species: Homo sapiens
Database: Human Phenotype Ontology gene annotations
Description: Abnormal increase or decrease of the absolute number of cytotoxic CD3+CD8+ T cells (measured the absolute count per volume or as percentage of total CD3+ T cells in the blood), compared to a reference range for a given sex and age-group. These are usually measured within the TCR alpha/beta positive population.
Identifier: HP:0031393
Synonyms: Abnormal proportion of CD8+ T cells; Abnormal proportion of CD8-positive T cells; Abnormal proportion of CD8-positive, alpha-beta T cells
Parent terms: is a Abnormal T cell subset number
Child terms with annotated genes: Increased total CD8+ T cell number (1); Decreased total CD8+ T cell number (18)

Genes with this phenotype in their diseases (5):
- PGM3 (phosphoglucomutase 3): PGM3-CDG (ORPHA:443811, occasional)
- FAS (Fas cell surface death receptor): Autoimmune lymphoproliferative syndrome (ORPHA:3261, occasional)
- BLM (BLM RecQ like helicase): Bloom syndrome (ORPHA:125, frequent)
- FASLG (Fas ligand): Autoimmune lymphoproliferative syndrome (ORPHA:3261, occasional)
- CASP10 (caspase 10): Autoimmune lymphoproliferative syndrome (ORPHA:3261, occasional)

Genes in whose patients this phenotype was looked for and not seen (2):
- CARD9 (caspase recruitment domain family member 9): predisposition to invasive fungal disease due to CARD9 deficiency (OMIM:212050, 0/17)
- NHEJ1 : Cernunnos-XLF deficiency (OMIM:611291, 0/4)

Further genes annotated to more specific terms (19):
CD8A, NSMCE3, AK2, WIPF1, RAG2, DCLRE1C, COPG1, PIK3CG, TOP2B, NHEJ1, ITPR3, ZAP70, IL2RG, RAG1, IKBKB, IL7R, EXTL3, CD3G, WAS
